Disease: Class I glucose-6-phosphate dehydrogenase deficiency
Species: Homo sapiens
Database: Orphanet rare diseases and associated genes
Description: A rare constitutional hemolytic anemia due to an enzyme disorder characterized by severe glucose-6-phosphate dehydrogenase deficiency (typically <10% residual enzyme activity) associated with chronic non-spherocytic hemolytic anemia of highly variable severity. Patients are at risk of developing neonatal jaundice (potentially leading to kernicterus), gallstones, and reticulocytosis and splenomegaly. They have an increased susceptibility to oxidizing agents provoking episodes of acute hemolysis. Favism, which describes the occurrence of an acute hemolytic reaction in response to the ingestion of fava beans, is more common in infants and young children.
Identifier: ORPHA:466026
Parent terms: is a Hemolytic anemia due to a disorder of glycolytic enzymes

Associated genes (1):
- G6PD (glucose-6-phosphate dehydrogenase): disease-causing germline mutation(s), PMID:7577654
